Structure: intestine mesenchyme
Species: Mus musculus
Database: Alliance of Genome Resources curated wild-type expression
Identifier: EMAPA:32872
Parent terms: is a gut mesenchyme; part of intestine
Child terms with annotated genes: small intestine mesenchyme (59); large intestine mesenchyme (14)
Aspect: anatomical structure

Genes expressed here (104):
- Acta2 (actin alpha 2, smooth muscle, aorta): (TS20, immunohistochemistry) PMID:8601035
- Adcy3 (adenylate cyclase 3): (TS21, immunohistochemistry) PMID:28122017; (TS22, immunohistochemistry) PMID:28122017
- Aldh1a1 (aldehyde dehydrogenase family 1, subfamily A1): (TS22, RNA in situ) PMID:11744377
- Aldh1a2 (aldehyde dehydrogenase family 1, subfamily A2): (TS21, RNA in situ) PMID:9106168; (TS26, RNA in situ) PMID:9106168; 1 more
- Alk (anaplastic lymphoma kinase): (TS23, immunohistochemistry) PMID:16458083; (TS24, immunohistochemistry) PMID:16458083
- Ano1 (anoctamin 1, calcium activated chloride channel): (TS22, RNA in situ) PMID:18729231
- Ano3 (anoctamin 3): (TS22, RNA in situ) PMID:18729231
- Ano6 (anoctamin 6): (TS22, RNA in situ) PMID:18729231
- Arf6 (ARF GTPase 6): (TS21, RNA in situ) PMID:21069828
- Arl13b (ADP-ribosylation factor-like 13B): (TS23, immunohistochemistry) PMID:23019366
- Bmp2 (bone morphogenetic protein 2): (TS23, RNA in situ) PMID:23266329
- Bmp4 (bone morphogenetic protein 4): (TS23, RNA in situ) PMID:23266329
- Bmp5 (bone morphogenetic protein 5): (TS21, RNA in situ) PMID:7958439; (TS22, RNA in situ) PMID:9475750; 1 more
- Bsg (basigin): (TS21, RNA in situ) PMID:9639355
- Ccn2 (cellular communication network factor 2): (TS22, RNA in situ) PMID:12712324
- Ccnd1 (cyclin D1): (TS24, immunohistochemistry) PMID:23266329
- Cnbp (cellular nucleic acid binding protein): (TS20, RNA in situ)
- Col5a1 (collagen, type V, alpha 1): (TS26, RNA in situ) PMID:17024418; (TS24, RNA in situ) PMID:17024418; 1 more
- Col5a2 (collagen, type V, alpha 2): (TS24, RNA in situ) PMID:1297453; (TS20, RNA in situ) PMID:1297453
- Col6a1 (collagen, type VI, alpha 1): (TS24, RNA in situ) PMID:8853993
- Cracd (capping protein inhibiting regulator of actin): (TS22, RNA in situ) PMID:31234534
- Ctf1 (cardiotrophin 1): (TS19, immunohistochemistry) PMID:8625793; (TS21, immunohistochemistry) PMID:8625793; 1 more
- Dcc (DCC netrin 1 receptor): (TS21, RNA in situ) PMID:12798294
- Dchs1 (dachsous cadherin related 1): (TS22, RNA in situ) PMID:16059920
- Dlk1 (delta like non-canonical Notch ligand 1): (TS24, RNA in situ) PMID:30888503; (TS24, immunohistochemistry) PMID:30888503
- Dmd (dystrophin, muscular dystrophy): (TS20, RNA in situ) PMID:7987307
- E2f2 (E2F transcription factor 2): (TS22, RNA in situ) PMID:9149906; (TS26, RNA in situ) PMID:9149906
- E2f3 (E2F transcription factor 3): (TS26, RNA in situ) PMID:9149906; (TS20, RNA in situ) PMID:9149906
- Edn3 (endothelin 3): (TS20, RNA in situ) PMID:9895385
- Fap (fibroblast activation protein): (TS23, RNA in situ) PMID:21267068
- Fat4 (FAT atypical cadherin 4): (TS22, RNA in situ) PMID:16059920
- Fgf9 (fibroblast growth factor 9): (TS22, RNA in situ) PMID:10474167
- Fgfr2 (fibroblast growth factor receptor 2): (TS20, RNA in situ) PMID:1667382; (TS22, RNA in situ) PMID:1667382
- Fn1 (fibronectin 1): (TS25, immunohistochemistry) PMID:2461951
- Foxf1 (forkhead box F1): (TS23, knock-in reporter) PMID:12711542; (TS24, RNA in situ) PMID:9486531; 1 more
- Foxl1 (forkhead box L1): (TS20, RNA in situ) PMID:8674414
- Foxp1 (forkhead box P1): (TS24, immunohistochemistry) PMID:14516685; (TS20, RNA in situ) PMID:11358962
- Foxp2 (forkhead box P2): (TS24, immunohistochemistry) PMID:14516685; (TS20, RNA in situ) PMID:11358962
- Frem1 (Fras1 related extracellular matrix protein 1): (TS22, RNA in situ) PMID:17240369
- Fst (follistatin): (TS21, RNA in situ) PMID:7821227; (TS20, RNA in situ) PMID:7821227
- Galnt2 (polypeptide N-acetylgalactosaminyltransferase 2): (TS24, RNA in situ) PMID:11159923
- Gata2 (GATA binding protein 2): (TS27, knock-in reporter) PMID:17395646
- Gdnf (glial cell line derived neurotrophic factor): (TS22, RNA in situ) PMID:8808409
- Gli1 (GLI-Kruppel family member GLI1): (TS23, knock-in reporter) PMID:23019366; (TS22, knock-in reporter) PMID:23019366
- Gpc6 (glypican 6): (TS21, RNA in situ) PMID:10480909; (TS19, RNA in situ) PMID:10480909
- Hgf (hepatocyte growth factor): (TS22, RNA in situ) PMID:8408200; (TS25, RNA in situ) PMID:8408200; 1 more
- Hlx (H2.0-like homeobox): (TS22, RNA in situ) PMID:8901056; (TS20, RNA in situ) PMID:8901056
- Hmcn1 (hemicentin 1): (TS22, RNA in situ) PMID:34504132
- Hmga2 (high mobility group AT-hook 2): (TS21, immunohistochemistry) PMID:30654938
- Hmgn2 (high mobility group nucleosomal binding domain 2): (TS25, RNA in situ) PMID:9727833; (TS22, RNA in situ) PMID:9727833
- Hoxb3 (homeobox B3): (TS19, RNA in situ) PMID:15768390; (TS21, RNA in situ) PMID:15768390
- Hoxb5 (homeobox B5): (TS20, immunohistochemistry) PMID:1353982
- Hoxb6 (homeobox B6): (TS19, RNA in situ) PMID:8104549
- Hoxd8 (homeobox D8): (TS20, RNA in situ) PMID:1982431
- Id1 (inhibitor of DNA binding 1, HLH protein): (TS24, RNA in situ) PMID:18693278; (TS22, RNA in situ) PMID:8922523
- Id3 (inhibitor of DNA binding 3): (TS22, RNA in situ) PMID:8922523
- Ihh (Indian hedgehog): (TS26, RT-PCR) PMID:17983586
- Il7r (interleukin 7 receptor): (TS23, immunohistochemistry) PMID:10330270
- Itga2 (integrin alpha 2): (TS24, immunohistochemistry) PMID:7521231; (TS24, RNA in situ) PMID:7521231
- Itga9 (integrin alpha 9): (TS24, immunohistochemistry) PMID:22654117; (TS20, immunohistochemistry) PMID:8601035
- Itgb1 (integrin beta 1 (fibronectin receptor beta)): (TS24, RNA in situ) PMID:7521231
- Krit1 (KRIT1, ankyrin repeat containing): (TS24, RNA in situ) PMID:12204286; (TS26, RNA in situ) PMID:12204286; 1 more
- Lrp1 (low density lipoprotein receptor-related protein 1): (TS23, RNA in situ) PMID:7514554
- Ltbp1 (latent transforming growth factor beta binding protein 1): (TS19, immunohistochemistry) PMID:9931372
- Mdk (midkine): (TS22, immunohistochemistry) PMID:7867507
- Mest (mesoderm specific transcript): (TS20, RNA in situ)
- Mki67 (antigen identified by monoclonal antibody Ki 67): (TS26, immunohistochemistry) PMID:14517255
- Nrg1 (neuregulin 1): (TS18, RNA in situ) PMID:8302832
- Ntf3 (neurotrophin 3): (TS20, knock-in reporter) PMID:20387078; (TS21, knock-in reporter) PMID:20387078
- Ntn1 (netrin 1): (TS21, immunohistochemistry) PMID:12798294
- Pcdh15 (protocadherin 15): (TS22, RNA in situ) PMID:11429292
- Pdgfra (platelet derived growth factor receptor, alpha polypeptide): (TS23, immunohistochemistry) PMID:23266329; (TS23, knock-in reporter) PMID:23019366
- Phox2b (paired-like homeobox 2b): (TS19, immunohistochemistry) PMID:16854219
- Pkd1 (polycystin 1, transient receptor potential channel interacting): (TS26, RNA in situ) PMID:10781953; (TS26, RNA in situ) PMID:10213389; 1 more
- Pkd2 (polycystin 2, transient receptor potential cation channel): (TS21, RNA in situ) PMID:10781953; (TS26, RNA in situ) PMID:10781953
- Plagl2 (pleiomorphic adenoma gene-like 2): (TS26, RT-PCR) PMID:17983586
- Pls3 (plastin 3 (T-isoform)): (TS22, immunohistochemistry) PMID:7655078; (TS20, immunohistochemistry) PMID:7655078
- Prph (peripherin): (TS20, immunohistochemistry) PMID:16854219
- Ptch1 (patched 1): (TS26, RT-PCR) PMID:17983586; (TS22, knock-in reporter) PMID:23019366; 2 more
- Ptch2 (patched 2): (TS22, RNA in situ) PMID:9858693
- Pygo2 (pygopus 2): (TS26, immunohistochemistry) PMID:17458864
- Qsox1 (quiescin Q6 sulfhydryl oxidase 1): (TS21, immunohistochemistry) PMID:18034316
- Rdh10 (retinol dehydrogenase 10 (all-trans)): (TS20, RNA in situ) PMID:17849458
- Ret (ret proto-oncogene): (TS19, RNA in situ) PMID:15768390; (TS21, RNA in situ) PMID:15768390
- Selenop (selenoprotein P): (TS24, RNA in situ) PMID:18956332; (TS21, RNA in situ) PMID:18956332; 4 more
- Sgo1 (shugoshin 1): (TS23, immunohistochemistry) PMID:28748208; (TS20, immunohistochemistry) PMID:28748208
- Sod1 (superoxide dismutase 1, soluble): (TS25, RNA in situ) PMID:17786570; (TS21, RNA in situ) PMID:17786570
- Sox2 (SRY (sex determining region Y)-box 2): (TS26, immunohistochemistry) PMID:23266329; (TS22, immunohistochemistry) PMID:23266329
- Stra6 (stimulated by retinoic acid gene 6): (TS19, RNA in situ) PMID:9203140; (TS20, RNA in situ) PMID:9203140; 1 more
- Svep1 (sushi, von Willebrand factor type A, EGF and pentraxin domain containing 1): (TS24, immunohistochemistry) PMID:22654117
- Tacc1 (transforming, acidic coiled-coil containing protein 1): (TS24, immunohistochemistry) PMID:16496324
- Tcf21 (transcription factor 21): (TS22, RNA in situ) PMID:9507058; (TS21, knock-in reporter) PMID:10944221
- Tdg (thymine DNA glycosylase): (TS22, RNA in situ) PMID:9794235
- Tead1 (TEA domain family member 1): (TS24, RNA in situ) PMID:8702974
- Tead2 (TEA domain family member 2): (TS24, RNA in situ) PMID:8702974
- Tead3 (TEA domain family member 3): (TS23, RNA in situ) PMID:9671946
- Tfdp1 (transcription factor Dp 1): (TS24, RNA in situ) PMID:9149906
- Tgfbr1 (transforming growth factor, beta receptor I): (TS21, immunohistochemistry) PMID:9879710; (TS23, immunohistochemistry) PMID:9879710; 4 more
- Tgfbr2 (transforming growth factor, beta receptor II): (TS22, immunohistochemistry) PMID:9879710; (TS23, immunohistochemistry) PMID:9879710; 3 more
- Tnc (tenascin C): (TS25, immunohistochemistry) PMID:2461951
- Trp53 (transformation related protein 53): (TS26, RNA in situ) PMID:1821855; (TS24, RNA in situ) PMID:1821855
- Tshz3 (teashirt zinc finger family member 3): (TS26, RNA in situ) PMID:39420202; (TS22, RNA in situ) PMID:39420202; 3 more
- Uchl1 (ubiquitin carboxy-terminal hydrolase L1): (TS19, immunohistochemistry) PMID:16854219; (TS20, immunohistochemistry) PMID:16854219; 2 more
- Vcam1 (vascular cell adhesion molecule 1): (TS23, RNA in situ) PMID:8522070

Further genes annotated to more specific terms (50):
- Acvr1 (activin A receptor, type 1)
- Adamts10 (ADAM metallopeptidase with thrombospondin type 1 motif 10)
- Bcam (basal cell adhesion molecule)
- Bmpr1a (bone morphogenetic protein receptor, type 1A)
- Bmpr2 (bone morphogenetic protein receptor type 2)
- Ccn5 (cellular communication network factor 5)
- Cd55b (CD55 molecule, decay accelerating factor for complement B)
- Ceacam1 (CEA cell adhesion molecule 1)
- Des (desmin)
- Dll1 (delta like canonical Notch ligand 1)
- Dll3 (delta like canonical Notch ligand 3)
- Dll4 (delta like canonical Notch ligand 4)
- Esr1 (estrogen receptor 1 (alpha))
- Ets1 (Ets proto-oncogene 1, transcription factor)
- Extl3 (exostosin-like glycosyltransferase 3)
- Fgf7 (fibroblast growth factor 7)
- Gja1 (gap junction protein, alpha 1)
- Gpx7 (glutathione peroxidase 7)
- Hes1 (hes family bHLH transcription factor 1)
- Hes5 (hes family bHLH transcription factor 5)
- Hes6 (hairy and enhancer of split 6)
- Hes7 (hes family bHLH transcription factor 7)
- Hoxd13 (homeobox D13)
- Htr2b (5-hydroxytryptamine (serotonin) receptor 2B)
- Inhba (inhibin beta-A)
- Jag1 (jagged 1)
- Jag2 (jagged 2)
- Kifbp (kinesin family binding protein)
- Kit (Kit proto-oncogene receptor tyrosine kinase)
- Lama1 (laminin, alpha 1)
- Lama2 (laminin, alpha 2)
- Lama4 (laminin, alpha 4)
- Lama5 (laminin, alpha 5)
- Lamb1 (laminin B1)
- Lamb2 (laminin, beta 2)
- Lamc1 (laminin, gamma 1)
- Lamc2 (laminin, gamma 2)
- Lfng (LFNG O-fucosylpeptide 3-beta-N-acetylglucosaminyltransferase)
- Mfng (MFNG O-fucosylpeptide 3-beta-N-acetylglucosaminyltransferase)
- Msi1 (musashi RNA-binding protein 1)
- Nos2 (nitric oxide synthase 2, inducible)
- Notch1 (notch 1)
- Notch2 (notch 2)
- Notch3 (notch 3)
- Notch4 (notch 4)
- Nrp2 (neuropilin 2)
- Rfng (RFNG O-fucosylpeptide 3-beta-N-acetylglucosaminyltransferase)
- Sema3a (sema domain, immunoglobulin domain (Ig), short basic domain, secreted, (semaphorin) 3A)
- Six1 (sine oculis-related homeobox 1)
- St18 (suppression of tumorigenicity 18)
